# colon (part 2 of 2)

Organism: Mus musculus
Source: Alliance of Genome Resources curated wild-type expression
Aspect: anatomical structure
Further genes annotated only to more specific terms: 481

Genes expressed here, continued:
- Lgi4: (TS28, knock-in reporter) PMID:24194600
- Lgr4: (TS28, knock-in reporter) PMID:21508962
- Lgr5: (TS26, knock-in reporter) PMID:19394326; (TS28, RNA in situ) PMID:36070687; 4 more
- Lims1: (TS28, northern) PMID:12651156
- Lims2: (TS28, northern) PMID:12651156
- Liph: (TS28, northern) PMID:12213196
- Lmo4: (TS28, western) PMID:15805422
- Lmod1: (TS28, RT-PCR) PMID:22157009
- Loxl4: (TS28, knock-in reporter) PMID:24194600
- Lpcat3: (TS26, RT-PCR) PMID:25898003; (TS26, western) PMID:25898003
- Lpp: (TS28, RT-PCR) PMID:19111675; (TS28, knock-in reporter) PMID:24194600
- Lrrc8a: (TS28, knock-in reporter) PMID:24194600
- Lrrcc1: (TS28, knock-in reporter) PMID:24194600
- Lrrtm3: (TS28, knock-in reporter) PMID:24194600
- Lum: (TS28, knock-in reporter) PMID:24194600
- Ly6e (lymphocyte antigen 6 family member E): (TS28, RT-PCR) PMID:28679758
- Lypd1: (TS24, RT-PCR) PMID:36963497
- Macrod2: (TS28, RT-PCR) PMID:30619475
- Mad2l2: (TS25, RT-PCR) PMID:23463509; (TS28, western) PMID:23463509
- Magi3: (TS28, RT-PCR) PMID:15652357
- Malat1: (TS28, RNA in situ) PMID:22718948
- Map3k8: (TS28, RNA in situ) PMID:7738120
- Map7: (TS26, RNA in situ) PMID:9745708; (TS28, western) PMID:9745708; 1 more
- Matcap2: (TS28, knock-in reporter) PMID:24194600
- Mbd6: (TS28, knock-in reporter) PMID:24194600
- Mcam (melanoma cell adhesion molecule): (TS28, knock-in reporter) PMID:24194600
- Mcc: (TS28, RT-PCR) PMID:22016184
- Med1: (TS28, RNA in situ) PMID:9708794
- Med15: (TS28, RT-PCR) PMID:39379383; (TS27, RT-PCR) PMID:39379383
- Med28: (TS28, knock-in reporter) PMID:24194600
- Mest: (TS28, RT-PCR) PMID:9601990; (TS25, RT-PCR) PMID:9601990
- Mettl28 (methyltransferase like 28): (TS28, knock-in reporter) PMID:24194600
- Micos13 (mitochondrial contact site and cristae organizing system subunit 13): (TS28, knock-in reporter) PMID:24194600
- Mid1ip1: (TS28, knock-in reporter) PMID:24194600
- Mir214: (TS28, RT-PCR) PMID:20534588
- Mki67: (TS28, immunohistochemistry) PMID:34348153; (TS28, immunohistochemistry) PMID:22264791
- Mmd: (TS28, RT-PCR) PMID:18769639
- Mmd2: (TS28, RT-PCR) PMID:18769639
- Mmp21: (TS28, RT-PCR) PMID:14691307
- Mmp7: (TS28, RT-PCR) PMID:7579699
- Mplkip: (TS28, knock-in reporter) PMID:24194600
- Mpzl1: (TS28, knock-in reporter) PMID:24194600
- Mrpl47: (TS28, knock-in reporter) PMID:24194600
- Mst1r: (TS28, western) PMID:10225971
- Mt1: (TS28, RT-PCR) PMID:27914912
- Mtnr1b: (TS28, knock-in reporter) PMID:24194600
- Myb (Myb proto-oncogene, transcription factor): (TS28, knock-in reporter) PMID:24194600
- Myg1: (TS28, RT-PCR) PMID:19014353
- Myh14 (myosin, heavy polypeptide 14): (TS28, western) PMID:14594953
- Myh9: (TS28, western) PMID:14594953
- Mylk: (TS28, northern) PMID:11121372; (TS28, western) PMID:8764148
- Myo1a: (TS28, western) PMID:9933937
- Myocd: (TS24, RNA in situ) PMID:12640126
- Myrip: (TS28, knock-in reporter) PMID:24194600
- Nampt (nicotinamide phosphoribosyltransferase): (TS28, knock-in reporter) PMID:24194600
- Ncoa1: (TS28, knock-in reporter) PMID:24194600
- Ncoa5: (TS28, knock-in reporter) PMID:24194600
- Ncoa7: (TS28, knock-in reporter) PMID:24194600
- Ndrg1 (N-myc downstream regulated gene 1): (TS28, knock-in reporter) PMID:24194600; (TS28, RT-PCR) PMID:25664690
- Neat1: (TS28, RNA in situ) PMID:22718948; (TS28, RNA in situ) PMID:21444682
- Nebl: (TS28, RT-PCR) PMID:36627242
- Negr1: (TS28, knock-in reporter) PMID:24194600
- Nek1: (TS28, western) PMID:25030234
- Neo1: (TS28, RT-PCR) PMID:9264410
- Neurog3: (TS25, RT-PCR) PMID:12702762
- Nfatc3: (TS28, knock-in reporter) PMID:24194600
- Nfil3: (TS28, knock-in reporter) PMID:24194600
- Nit1: (TS28, western) PMID:16864578
- Nme1: (TS28, northern) PMID:10452942
- Nme2: (TS28, northern) PMID:10452942
- Nmral1: (TS28, knock-in reporter) PMID:24194600
- Noc4l: (TS28, RT-PCR) PMID:28012024
- Nol6: (TS28, western) PMID:11895476
- Nos1: (TS26, immunohistochemistry) PMID:19235728
- Notch3: (TS28, knock-in reporter) PMID:24194600
- Npas2: (TS28, northern) PMID:9012850
- Npr3: (TS28, knock-in reporter) PMID:24194600
- Nr2e3: (TS25, RT-PCR) PMID:16971476
- Nr3c1 (nuclear receptor subfamily 3, group C, member 1): (TS28, RT-PCR) PMID:30698747
- Nub1: (TS28, knock-in reporter) PMID:24194600
- Nudt14: (TS28, knock-in reporter) PMID:24194600
- Nudt19: (TS28, knock-in reporter) PMID:24194600
- Nusap1 (nucleolar and spindle associated protein 1): (TS28, western) PMID:20807801
- Nutf2: (TS28, knock-in reporter) PMID:24194600
- Nxn: (TS28, knock-in reporter) PMID:24194600
- Oas1g: (TS28, western) PMID:7930758; (TS28, northern) PMID:7930758; 1 more
- Oip5os1: (TS28, RT-PCR) PMID:29887379
- Olfm4: (TS28, northern) PMID:14962908
- Onecut1: (TS25, RT-PCR) PMID:12702762
- Oplah: (TS28, knock-in reporter) PMID:24194600
- Otub1: (TS28, western) PMID:34793600
- Otulin: (TS28, western) PMID:27523608
- P2ry13: (TS28, knock-in reporter) PMID:24194600
- P3h1: (TS28, knock-in reporter) PMID:24194600
- Pabpc1: (TS28, RT-PCR) PMID:15630085
- Palld: (TS28, RT-PCR) PMID:18924229
- Pappa: (TS28, RT-PCR) PMID:21586553
- Pappa2: (TS28, RT-PCR) PMID:21586553
- Paqr7: (TS28, RT-PCR) PMID:18769639
- Parp1: (TS26, RNA in situ) PMID:18069692; (TS28, RNA in situ) PMID:18069692
- Parp9 (poly (ADP-ribose) polymerase family, member 9): (TS28, RNA in situ) PMID:18069692; (TS26, RNA in situ) PMID:18069692
- Pask: (TS28, northern) PMID:11688972
- Pate2: (TS28, knock-in reporter) PMID:24194600
- Patz1: (TS28, knock-in reporter) PMID:24194600
- Pccb: (TS28, knock-in reporter) PMID:24194600
- Pcdh18: (TS28, knock-in reporter) PMID:24194600
- Pcgf2: (TS28, knock-in reporter) PMID:24194600
- Pcna (proliferating cell nuclear antigen): (TS28, immunohistochemistry) PMID:22264791; (TS28, western) PMID:20807801; 1 more
- Pcp4l1: (TS28, knock-in reporter) PMID:24194600
- Pcsk5: (TS28, RT-PCR) PMID:16354705
- Pctp: (TS28, RNase protection) PMID:8645232
- Pdgfa: (TS28, knock-in reporter) PMID:25166724
- Pdk1: (TS28, knock-in reporter) PMID:24194600
- Pdx1: (TS25, RT-PCR) PMID:12702762
- Peli1: (TS28, knock-in reporter) PMID:24194600
- Pgm3 (phosphoglucomutase 3): (TS28, northern) PMID:12051830
- Pgs1 (phosphatidylglycerophosphate synthase 1): (TS28, knock-in reporter) PMID:24194600
- Phc3: (TS28, knock-in reporter) PMID:24194600
- Phf14: (TS28, northern) PMID:22730381
- Phf19: (TS28, knock-in reporter) PMID:24194600
- Phkb: (TS28, RT-PCR) PMID:29093530; (TS24, RT-PCR) PMID:29093530
- Phlda3: (TS28, northern) PMID:10594239
- Phpt1: (TS28, knock-in reporter) PMID:24194600
- Phtf1: (TS28, knock-in reporter) PMID:24194600
- Pi4ka: (TS28, knock-in reporter) PMID:24194600
- Pigm: (TS28, knock-in reporter) PMID:24194600
- Pkd2: (TS28, western) PMID:10409293
- Pla2g1b: (TS28, northern) PMID:11313018
- Plagl2 (pleiomorphic adenoma gene-like 2): (TS27, RT-PCR) PMID:17983586
- Plat: (TS28, knock-in reporter) PMID:24194600
- Plcb2: (TS28, RT-PCR) PMID:24367558
- Plcb4: (TS28, knock-in reporter) PMID:24194600
- Plekha8 (pleckstrin homology domain containing A8): (TS28, knock-in reporter) PMID:24194600
- Plet1: (TS28, RT-PCR) PMID:27914912
- Plin4: (TS28, knock-in reporter) PMID:24194600
- Plk1: (TS28, northern) PMID:21772266; (TS28, western) PMID:21772266
- Plpp6 (phospholipid phosphatase 6): (TS28, knock-in reporter) PMID:24194600
- Pms1: (TS28, knock-in reporter) PMID:24194600
- Pno1 (partner of NOB1 homolog): (TS26, RNA in situ) PMID:23029399
- Poglut2: (TS28, RT-PCR) PMID:11167020
- Popdc1: (TS28, knock-in reporter) PMID:24194600
- Popdc3: (TS28, knock-in reporter) PMID:24194600
- Ppbp: (TS28, knock-in reporter) PMID:24194600
- Prelp: (TS28, knock-in reporter) PMID:24194600
- Prg3: (TS28, knock-in reporter) PMID:24194600
- Prkab1: (TS28, knock-in reporter) PMID:24194600
- Prkcq: (TS28, knock-in reporter) PMID:24194600
- Prkx: (TS28, RT-PCR) PMID:10729225
- Prpf18: (TS28, knock-in reporter) PMID:24194600
- Prpf38b: (TS28, knock-in reporter) PMID:24194600
- Prpf8: (TS28, northern) PMID:11275560
- Prph: (TS25, immunohistochemistry) PMID:9697851
- Prr15l: (TS28, knock-in reporter) PMID:24194600
- Prune1: (TS28, knock-in reporter) PMID:24194600
- Psen1: (TS28, knock-in reporter) PMID:24194600
- Psme1: (TS28, knock-in reporter) PMID:24194600
- Ptk6: (TS28, northern) PMID:7838533
- Ptk7 (PTK7 protein tyrosine kinase 7): (TS28, northern) PMID:15019986
- Ptma: (TS28, knock-in reporter) PMID:24194600
- Ptp4a3: (TS28, western) PMID:23555575
- Ptpmt1: (TS28, RT-PCR) PMID:21986498
- Ptpn13: (TS24, RT-PCR) PMID:29093530; (TS28, RT-PCR) PMID:29093530
- Ptpn14: (TS28, knock-in reporter) PMID:24194600
- Ptpn4 (protein tyrosine phosphatase, non-receptor type 4): (TS28, RT-PCR) PMID:19107198
- Ptprc (protein tyrosine phosphatase receptor type C): (TS28, immunohistochemistry) PMID:9990064
- Ptprh: (TS28, western) PMID:19170756; (TS28, northern) PMID:19170756
- Ptprs: (TS28, knock-in reporter) PMID:24194600
- Pum2: (TS28, knock-in reporter) PMID:24194600
- Pycard: (TS28, northern) PMID:11139337
- Pygo2: (TS28, knock-in reporter) PMID:24194600
- Pyy: (TS28, immunohistochemistry) PMID:27069866
- R3hdm1: (TS28, knock-in reporter) PMID:24194600
- Rab11fip3: (TS28, RT-PCR) PMID:17089410
- Rab11fip4: (TS28, RT-PCR) PMID:17089410
- Rabl2: (TS28, knock-in reporter) PMID:24194600
- Rabl6: (TS28, knock-in reporter) PMID:24194600
- Ranbp2: (TS28, knock-in reporter) PMID:24194600
- Rasd1 (RAS, dexamethasone-induced 1): (TS28, knock-in reporter) PMID:24194600
- Rassf10: (TS26, RT-PCR) PMID:32047266; (TS27, RT-PCR) PMID:32047266
- Rassf8: (TS28, knock-in reporter) PMID:24194600
- Raver1: (TS28, northern) PMID:16051233
- Rbms3: (TS28, RT-PCR) PMID:22372950
- Rbmx: (TS28, knock-in reporter) PMID:24194600
- Rbp4: (TS28, knock-in reporter) PMID:24194600
- Reg1: (TS28, northern) PMID:16909126
- Reg2 (regenerating islet-derived 2): (TS28, knock-in reporter) PMID:24194600
- Ret: (TS26, knock-in reporter) PMID:27334845; (TS24, RT-PCR) PMID:29093530; 1 more
- Retnla: (TS28, northern) PMID:11209052
- Retnlb (resistin like beta): (TS28, northern) PMID:11209052
- Retreg1: (TS28, northern) PMID:19838196
- Retreg2: (TS28, northern) PMID:19838196
- Retreg3: (TS28, northern) PMID:19838196
- Retsat: (TS28, knock-in reporter) PMID:24194600
- Rgcc (regulator of cell cycle): (TS28, knock-in reporter) PMID:24194600
- Riok2: (TS28, knock-in reporter) PMID:24194600
- Rmp64: (TS28, knock-in reporter) PMID:24194600
- Rnf10 (ring finger protein 10): (TS28, knock-in reporter) PMID:24194600
- Rnf121 (ring finger protein 121): (TS28, knock-in reporter) PMID:24194600
- Rnf186: (TS28, knock-in reporter) PMID:24194600
- Rnf31: (TS28, knock-in reporter) PMID:24194600
- Ros1: (TS28, RNase protection) PMID:1638975
- Rp9: (TS28, knock-in reporter) PMID:24194600
- Rpl5: (TS28, northern) PMID:12051830
- Rprd1b: (TS28, immunohistochemistry) PMID:22264791; (TS28, western) PMID:22264791
- Rras2: (TS28, RT-PCR) PMID:22535521
- Rtn2: (TS28, northern) PMID:9530622
- Rtn4r: (TS28, knock-in reporter) PMID:24194600
- Runx3: (TS28, RT-PCR) PMID:15514019
- S100a6: (TS28, knock-in reporter) PMID:24194600
- S100b: (TS28, immunohistochemistry) PMID:23806210
- Sacm1l: (TS28, knock-in reporter) PMID:24194600
- Sbno1: (TS28, RT-PCR) PMID:17045962
- Scnn1a: (TS25, northern) PMID:9284273
- Sgo1: (TS28, immunohistochemistry) PMID:28748208
- Sgpl1: (TS28, knock-in reporter) PMID:24194600
- Sh2d7: (TS28, knock-in reporter) PMID:24194600
- Shh: (TS28, RT-PCR) PMID:25362352
- Sidt1: (TS28, knock-in reporter) PMID:24194600
- Sik1: (TS28, knock-in reporter) PMID:24194600
- Skil: (TS28, RT-PCR) PMID:22767605
- Slain1: (TS28, RT-PCR) PMID:20563991
- Slc12a2: (TS26, RNA in situ) PMID:11287208
- Slc25a1: (TS28, western) PMID:31959914
- Slc25a25: (TS28, knock-in reporter) PMID:24194600
- Slc25a3 (solute carrier family 25 (mitochondrial carrier, phosphate carrier), member 3): (TS28, knock-in reporter) PMID:24194600; (TS28, RT-PCR) PMID:36627242
- Slc35b4: (TS28, knock-in reporter) PMID:24194600
- Slc35g1: (TS28, knock-in reporter) PMID:24194600
- Slc39a5: (TS28, knock-in reporter) PMID:24194600
- Slc39a7: (TS28, knock-in reporter) PMID:24194600
- Slc3a1: (TS28, knock-in reporter) PMID:24194600
- Slc3a2 (solute carrier family 3 (activators of dibasic and neutral amino acid transport), member 2): (TS28, northern) PMID:21711689
- Slc41a1: (TS28, RT-PCR) PMID:33859252
- Slc6a14 (solute carrier family 6 (neurotransmitter transporter), member 14): (TS28, RNA in situ) PMID:11447016; (TS26, RNA in situ) PMID:11447016
- Slitrk1: (TS28, knock-in reporter) PMID:24194600
- Smad3: (TS28, knock-in reporter) PMID:9753318
- Smarcd2 (SWI/SNF related BAF chromatin remodeling complex subunit D2): (TS28, knock-in reporter) PMID:24194600
- Smarcd3: (TS28, RT-PCR) PMID:14701856
- Smim8: (TS28, knock-in reporter) PMID:24194600
- Smtnl1: (TS28, western) PMID:18310078
- Snai2: (TS28, knock-in reporter) PMID:24194600
- Sncg: (TS28, RT-PCR) PMID:18424589
- Snph: (TS28, knock-in reporter) PMID:24194600
- Snx27: (TS28, knock-in reporter) PMID:24194600
- Socs1: (TS28, knock-in reporter) PMID:24194600
- Sohlh2: (TS28, RT-PCR) PMID:19014927
- Sostdc1: (TS28, knock-in reporter) PMID:24194600
- Sox10: (TS28, northern) PMID:9425902
- Sox2: (TS22, immunohistochemistry) PMID:23266329; (TS28, RT-PCR) PMID:19767420; 1 more
- Sox2ot: (TS28, RT-PCR) PMID:19767420
- Spast: (TS28, knock-in reporter) PMID:24194600
- Spata2: (TS28, knock-in reporter) PMID:24194600; (TS28, RT-PCR) PMID:36640323
- Spata6: (TS28, knock-in reporter) PMID:24194600
- Spink2: (TS28, knock-in reporter) PMID:24194600
- Spire1: (TS28, northern) PMID:20723621
- Spire2: (TS28, northern) PMID:20723621
- Ssbp2: (TS28, knock-in reporter) PMID:24194600
- Ssc5d: (TS28, RT-PCR) PMID:21217009
- St3gal1: (TS28, RT-PCR) PMID:10381338
- St3gal2 (ST3 beta-galactoside alpha-2,3-sialyltransferase 2): (TS27, northern) PMID:9184827; (TS28, northern) PMID:9184827; 1 more
- St3gal3: (TS28, RT-PCR) PMID:10381338; (TS27, northern) PMID:9184827; 1 more
- St3gal4: (TS28, RT-PCR) PMID:10381338; (TS28, northern) PMID:9184827; 1 more
- St3gal5: (TS28, RT-PCR) PMID:10381338
- St6gal1: (TS28, RT-PCR) PMID:10381338
- St6galnac1 (ST6 (alpha-N-acetyl-neuraminyl-2,3-beta-galactosyl-1,3)-N-acetylgalactosaminide alpha-2,6-sialyltransferase 1): (TS28, RT-PCR) PMID:10381338
- St6galnac2 (ST6 (alpha-N-acetyl-neuraminyl-2,3-beta-galactosyl-1,3)-N-acetylgalactosaminide alpha-2,6-sialyltransferase 2): (TS28, RT-PCR) PMID:10381338
- St6galnac3: (TS28, RT-PCR) PMID:10207017
- St6galnac4: (TS28, RT-PCR) PMID:10381338; (TS28, northern) PMID:10207017
- St8sia4: (TS28, RT-PCR) PMID:10381338
- Stac: (TS28, RT-PCR) PMID:23818578
- Stc1: (TS28, northern) PMID:9027337
- Stk16: (TS28, RNA in situ) PMID:9817935
- Stra6l: (TS28, knock-in reporter) PMID:24194600
- Strn4: (TS28, knock-in reporter) PMID:24194600
- Stxbp5l: (TS28, knock-in reporter) PMID:24194600
- Sugt1: (TS28, knock-in reporter) PMID:24194600
- Sumf1: (TS28, knock-in reporter) PMID:24194600
- Sumo1: (TS28, knock-in reporter) PMID:24194600
- Syce1l: (TS28, knock-in reporter) PMID:24194600
- Synm (synemin, intermediate filament protein): (TS28, knock-in reporter) PMID:24194600
- Tas2r108: (TS28, RT-PCR) PMID:24367558
- Tas2r118: (TS28, RT-PCR) PMID:24367558
- Tas2r119 (taste receptor, type 2, member 119): (TS28, RT-PCR) PMID:24367558
- Tas2r131 (taste receptor, type 2, member 131): (TS28, RT-PCR) PMID:24367558
- Tas2r138: (TS28, RT-PCR) PMID:24367558
- Tbx21: (TS28, RT-PCR) PMID:15514019
- Tcf7l1: (TS28, northern) PMID:9488439
- Tcf7l2: (TS28, northern) PMID:9488439
- Tent4a: (TS28, knock-in reporter) PMID:24194600
- Tfec: (TS28, knock-in reporter) PMID:24194600
- Tff3: (TS24, RNA in situ) PMID:18326859; (TS26, RNA in situ) PMID:18326859
- Tgfb1: (TS28, RT-PCR) PMID:15514019
- Tgfbi: (TS26, RNA in situ) PMID:10913330
- Tgfbrap1: (TS28, western) PMID:20961651
- Thbd: (TS28, knock-in reporter) PMID:24194600
- Thbs1: (TS28, knock-in reporter) PMID:24194600
- Tlr2: (TS28, knock-in reporter) PMID:24194600
- Tlx2: (TS28, RNA in situ) PMID:9176491
- Tm4sf4: (TS28, knock-in reporter) PMID:24194600
- Tmed10: (TS28, knock-in reporter) PMID:24194600
- Tmed2: (TS28, RT-PCR) PMID:36627242
- Tmem106b: (TS28, knock-in reporter) PMID:24194600
- Tmem119: (TS28, knock-in reporter) PMID:24194600
- Tmem174: (TS28, knock-in reporter) PMID:24194600
- Tmem176b: (TS28, northern) PMID:16814752
- Tmem184b: (TS28, knock-in reporter) PMID:24194600
- Tmem248: (TS28, knock-in reporter) PMID:24194600
- Tmem97 (transmembrane protein 97): (TS28, knock-in reporter) PMID:24194600
- Tmprss2: (TS28, RT-PCR) PMID:16428450
- Tmtc4 (transmembrane and tetratricopeptide repeat containing 4): (TS28, knock-in reporter) PMID:24194600
- Tmub2: (TS28, knock-in reporter) PMID:24194600
- Tnc: (TS25, northern) PMID:1717349; (TS28, northern) PMID:1717349
- Tnf: (TS28, RT-PCR) PMID:15514019
- Tnfrsf18: (TS28, knock-in reporter) PMID:24194600
- Tnfsf10: (TS28, knock-in reporter) PMID:24194600
- Tomm6 (translocase of outer mitochondrial membrane 6): (TS28, knock-in reporter) PMID:24194600
- Tox: (TS28, knock-in reporter) PMID:24194600
- Trappc2: (TS28, knock-in reporter) PMID:24194600
- Trarg1: (TS28, RT-PCR) PMID:17689857
- Trip6: (TS28, northern) PMID:10826496
- Trpm5: (TS28, RT-PCR) PMID:24367558
- Trpm6: (TS28, RT-PCR) PMID:33859252
- Trpm7: (TS28, RT-PCR) PMID:33859252
- Trpt1: (TS28, northern) PMID:12051830
- Trpv6: (TS28, RT-PCR) PMID:33859252
- Tspan3: (TS28, northern) PMID:12051830
- Tst (thiosulfate sulfurtransferase, mitochondrial): (TS28, knock-in reporter) PMID:24194600
- Ttc3: (TS28, RT-PCR) PMID:9603993
- Tubb2b: (TS28, RT-PCR) PMID:26105993
- Tubb3: (TS28, immunohistochemistry) PMID:23806210
- Twist2: (TS28, knock-in reporter) PMID:24194600
- Txndc5 (thioredoxin domain containing 5): (TS28, knock-in reporter) PMID:24194600
- Ube2e2: (TS28, knock-in reporter) PMID:24194600
- Ubr2 (ubiquitin protein ligase E3 component n-recognin 2): (TS28, knock-in reporter) PMID:24194600
- Ubxn2a: (TS28, knock-in reporter) PMID:24194600
- Uchl1 (ubiquitin carboxy-terminal hydrolase L1): (TS27, immunohistochemistry) PMID:27334845; (TS28, immunohistochemistry) PMID:34324195
- Unc13b: (TS28, knock-in reporter) PMID:24194600
- Ush1c: (TS28, RT-PCR) PMID:15461667
- Veph1: (TS28, RT-PCR) PMID:15388229
- Vti1a: (TS28, knock-in reporter) PMID:24194600
- Wdr5 (WD repeat domain 5): (TS28, northern) PMID:11551928
- Wnt11: (TS28, knock-in reporter) PMID:24194600
- Wnt2b (wingless-type MMTV integration siteWNT): (TS28, knock-in reporter) PMID:24194600
- Wnt5a: (TS24, RNA in situ) PMID:19577771
- Wtip: (TS28, knock-in reporter) PMID:24194600
- Xdh: (TS28, RT-PCR) PMID:27914912
- Xk: (TS28, knock-in reporter) PMID:24194600
- Ypel3: (TS28, knock-in reporter) PMID:24194600
- Zbed4: (TS28, knock-in reporter) PMID:24194600
- Zfhx3: (TS28, RT-PCR) PMID:29093530; (TS24, RT-PCR) PMID:29093530
- Zfp106: (TS28, northern) PMID:27418600; (TS28, RT-PCR) PMID:27418600
- Zfp119a: (TS28, knock-in reporter) PMID:24194600
- Zfp449: (TS28, RT-PCR) PMID:25546433
- Zhx3: (TS28, knock-in reporter) PMID:24194600
- Zzef1: (TS28, knock-in reporter) PMID:24194600

Identifier: EMAPA:18939
Parent terms: part of large intestine
Child terms with annotated genes: colon mucosa (55); colon submucosa (1); colon muscularis (12); ascending colon (481); descending colon (469)
